# protein-L-isoaspartate (D-aspartate) O-methyltransferase activity

Organism: Danio rerio
Source: Gene Ontology annotations
Aspect: molecular function
Evidence codes: IBA biological aspect of ancestor; IDA direct assay; IEA electronic annotation; ISS sequence or structural similarity

Catalysis of the reaction: S-adenosyl-L-methionine + protein L-beta-aspartate = S-adenosyl-L-homocysteine + protein L-beta-aspartate methyl ester.

Genes annotated directly (4):
- pcmt1 (protein-L-isoaspartate (D-aspartate) O-methyltransferase): enables, IDA PMID:33552132; IEA; ISS; IBA
- pcmtd1 (protein-L-isoaspartate (D-aspartate) O-methyltransferase domain containing 1): enables, IEA
- pcmtd2b (protein-L-isoaspartate (D-aspartate) O-methyltransferase domain containing 2b): enables, IEA; IBA
- pcmtl (l-isoaspartyl protein carboxyl methyltransferase, like): enables, IDA PMID:33552132; IEA

Identifier: GO:0004719
Parent terms: is a S-adenosylmethionine-dependent methyltransferase activity; is a protein carboxyl O-methyltransferase activity
